Organism: Homo sapiens
Source: ChEA3 tissue library, pancreas
Content: genes co-expressed with the factor in samples of this tissue

Co-expressed genes (300):
DXO, NXF1, SGSM2, CUL9, PHF1, MAU2, MATCAP1, WDR6, ACCS, TMEM175, CXXC1, NISCH, CHKB, SLC39A13, APBB3, RXRB, ECHDC2, IL17RC, SIN3B, AP1G2, RP11-949J7.8, NAA40, ULK3, CFAP410, PLA2G6,
TTLL3, AGAP6, HDAC6, ZSWIM8, TP53I13, TAF6L, PCED1A, ZNF335, UCKL1, ZNF862, POLM, GABBR1, ATG4B, FHIP2B, IL11RA, FCHSD1, PILRB, MAN2C1, MZF1, ATG16L2, SGSM3, STK36, NEK8, GTF2IP20, GGA1,
HCN3, RP11-274B21.2, SDR39U1, TYK2, RGS11, RGL2, AHSA2P, SH3GLB2, GALT, WBP1, POMT1, INTS3, WASH2P, DRC4, RABL2A, NAT9, MAP3K12, DTX3, CICP14, TEPSIN, KAT2A, NPIPB3, TMEM259, CPT1B, TNS2,
PHYKPL, ZNF692, TMUB2, TJAP1, LPIN3, CDK10, TUBGCP6, ABCC10, PNPLA7, SH2B1, CAMTA2, FRS3, LRRC14, TSPOAP1, FCSK, TSC2, FAAH, WDR13, CDK5RAP3, ACTR1B, ACAP3, KIFC3, USP20, MLLT6, GGT7,
UVSSA, YJU2B, MTMR9LP, ZBTB48, CENPT, PRPF40B, RABGGTA, RP13-104F24.1, AGAP4, SCRN2, RHOT2, SNED1, DNAH1, LRP5L, ASB16, PTOV1, PLXNA3, NPIPA1, RUSF1, NPIPB5, TAF1C, WASH6P, ZMIZ2, ZNF513, POLL,
AGAP5, VPS52, FAM193B, NSUN5P1, PPIL2, RBM5, SHFL, CDK9, TECPR1, DENND4B, PHLDB1, AGAP9, RECQL5, NEIL1, CCDC57, MAPK8IP3, GTF2IP12, ALKBH6, NAA80, FBXO31, MED24, SPPL2B, COG7, LZTR1, RP11-384K6.6,
ZNF783, CCNL2, ARFGAP1, EML3, AFG3L1P, RP13-104F24.3, ARSA, HIP1R, RP11-566K11.2, CORO7, CHD3, RAB11FIP3, PNPLA2, ATP13A1, STK11IP, RP11-514P8.6, CALCOCO1, ZACN, TESK1, LDB1, KLHDC4, MIGA2, ACBD4, TRMU, SZT2,
PICK1, AC093838.4, TPCN1, PTPN23, LRSAM1, TMEM184A, LY6G5B, CLCN7, ZNF142, ZFTRAF1, SEC31B, ABCA2, TTC21A, ANKRD13D, TUBG2, ANKZF1, CES4A, AMT, SYNGAP1, PACS2, FASTK, STK25, NDOR1, HPS1, L3MBTL1,
XRCC3, FADS3, MRI1, SH3GL1P3, SMARCC2, CRIPAK, HEXD, DMAP1, DGKZ, TAFAZZIN, AC138969.4, PIDD1, WASH7P, PPP2R5B, TRIM3, HGS, SRRM2, GGA3, FHOD1, UBA7, LENG8, CCDC24, KATNIP, AC145212.2, SMG9,
IFT172, INPP5E, AGER, MC1R, EPOR, RP11-291L22.9, BBS1, RP5-966M1.6, NUMBL, NPIPA7, ZNF276, TMEM198B, KLC4, CLK2, EXOC3, ZDHHC8, USP35, CPSF1, NPEPL1, MROH1, PKD1, SPSB3, URGCP, GSDMD, HOOK2,
ANAPC2, USP21, FHIP1B, PLXNB1, RGL3, UNK, SLC49A3, INTS11, NUMA1, PI4KAP2, STAT6, HDAC10, DIP2A, TOM1L2, TRIM41, D2HGDH, CYP2D6, KIFC2, PABPC1L, SNRNP70, PLXDC1, CDK3, RP4-800G7.2, NPDC1, SCNN1D,
IFFO1, KRABD3, ZFYVE27, ADAMTS13, C1orf159, NBEAL2, RFNG, STAG3L5P, CLUHP3, MTG2, ARHGEF10L, CIAO3, DNM1, JRK, IDUA, TRAPPC14, SNAPC4, AGAP3, COQ8B, SELENOO, SMG5, C2CD2L, NRIP2, TLE2, MTATP6P1

Transcription factor: ZNF76 (zinc finger protein 76)
